Relations of Homo sapiens SDR9C7 in curated interaction databases, through Pathway Commons

SDR9C7 interacts with ADH1C (BioGRID) [PMID 33961781]; AGPAT1 (BioGRID) [PMID 33961781]; AIRE (IntAct/BioGRID) [PMID 28514442, 33961781]; ANTXR2 (BioGRID) [PMID 33961781]; APIP (BioGRID) [PMID 33961781]; APTX (BioGRID) [PMID 33961781]; ATP6AP2 (BioGRID) [PMID 33961781]; BEX5 (BioGRID) [PMID 33961781]; C18orf21 (BioGRID) [PMID 33961781]; CCDC103 (IntAct/BioGRID) [PMID 28514442, 33961781]; CCNC (BioGRID) [PMID 33961781]; CCR1 (BioGRID) [PMID 33961781]; CFTR (IntAct) [PMID 35156780]; COA5 (BioGRID) [PMID 33961781]; CXCL1 (IntAct/BioGRID) [PMID 30021884]; DPPA4 (IntAct/BioGRID) [PMID 26186194, 28514442, 33961781]; E2F6 (BioGRID) [PMID 33961781]; FAM153B (BioGRID) [PMID 33961781]; FCF1 (IntAct/BioGRID) [PMID 28514442, 33961781]; FMNL2 (BioGRID) [PMID 33961781]; FNDC5 (BioGRID) [PMID 33961781]; GALNT9 (BioGRID) [PMID 33961781]; GOT1 (BioGRID) [PMID 33961781]; HES4 (BioGRID) [PMID 33961781]; HSF2 (IntAct/BioGRID) [PMID 26186194, 28514442].
SDR9C7 interacts with IFNA4 (BioGRID) [PMID 33961781]; KLHL11 (BioGRID) [PMID 33961781]; LIAS (BioGRID) [PMID 33961781]; MBNL1 (BioGRID) [PMID 33961781]; MRM1 (BioGRID) [PMID 33961781]; NDST2 (BioGRID) [PMID 33961781]; NDUFS5 (BioGRID) [PMID 33961781]; NFAM1 (BioGRID) [PMID 33961781]; NPPA (IntAct/BioGRID) [PMID 28514442, 33961781]; NT5C1A (BioGRID) [PMID 33961781]; NUDT3 (BioGRID) [PMID 33961781]; OR13C3 (BioGRID) [PMID 33961781]; OR2A4 (BioGRID) [PMID 33961781]; OR52K2 (BioGRID) [PMID 33961781]; PABPN1L (BioGRID) [PMID 33961781]; PCP4 (BioGRID) [PMID 33961781]; PI4KA (IntAct/BioGRID) [PMID 28514442]; PI4KAP1 (BioGRID) [PMID 33961781]; PIGT (BioGRID) [PMID 33961781]; PINK1 (BioGRID) [PMID 33961781]; PLK2 (IntAct/BioGRID) [PMID 26186194, 28514442, 33961781]; POLR2L (BioGRID) [PMID 33961781]; PPP2R2B (BioGRID) [PMID 33961781]; PRSS16 (BioGRID) [PMID 33961781]; PTDSS1 (BioGRID) [PMID 33961781].
SDR9C7 interacts with RBFOX1 (IntAct/BioGRID) [PMID 28514442, 33961781]; RIPPLY3 (BioGRID) [PMID 33961781]; RPS19BP1 (BioGRID) [PMID 33961781]; SARAF (BioGRID) [PMID 33961781]; SELENOF (BioGRID) [PMID 33961781]; SFR1 (BioGRID) [PMID 33961781]; SH2D3A (BioGRID) [PMID 33961781]; SLC25A6 (BioGRID) [PMID 33961781]; SLC37A4 (BioGRID) [PMID 33961781]; SSUH2 (BioGRID) [PMID 33961781]; ST6GALNAC6 (BioGRID) [PMID 33961781]; ST7 (BioGRID) [PMID 33961781]; STX17 (BioGRID) [PMID 33961781]; TBC1D22B (IntAct/BioGRID) [PMID 28514442, 33961781]; TEFM (BioGRID) [PMID 33961781]; TLR7 (BioGRID) [PMID 33961781]; TMCO3 (BioGRID) [PMID 33961781]; TRPC4AP (BioGRID) [PMID 33961781]; TSPAN6 (BioGRID) [PMID 33961781]; UPK1A (BioGRID) [PMID 33961781]; VAV1 (IntAct/BioGRID) [PMID 28514442, 33961781]; WNT8B (BioGRID) [PMID 33961781]; ZC3HC1 (BioGRID) [PMID 33961781]; ZDHHC6 (BioGRID) [PMID 33961781]; ZIC1 (IntAct/BioGRID) [PMID 28514442, 33961781].
SDR9C7 interacts with ZNF154 (BioGRID) [PMID 33961781].